Relations of Homo sapiens FOXO3 in curated interaction databases, through Pathway Commons

FOXO3 interacts with AAMP (BIND) [PMID 15688014]; AGO1 (IntAct) [PMID 21195000]; AKT1 (IntAct/BioGRID/HPRD) [PMID 10102273, 21621563, 21775285, 25241761]; APEX1 (BIND) [PMID 15674341]; AR (IntAct) [PMID 18687691]; ARHGEF2 (IntAct/BioGRID) [PMID 25609649]; ARRB1 (BioGRID) [PMID 29676828]; ASIC4 (BIND) [PMID 15688014]; ATF2 (BIND) [PMID 15546613]; ATG101 (IntAct/BioGRID) [PMID 20562859, 23640897]; ATM (BioGRID) [PMID 18344987]; BBC3 (BioGRID) [PMID 25457551]; BCL2L11 (BIND) [PMID 15688014]; BICD2 (BioGRID) [PMID 28718761]; BMI1 (IntAct) [PMID 34316702]; BRCA1 (BioGRID) [PMID 18344987]; BTRC (BioGRID) [PMID 20625400]; CACNB3 (BIND) [PMID 15084260]; CBY1 (IntAct/BioGRID) [PMID 27173435]; CCND2 (BIND) [PMID 15084260]; CDC27 (IntAct/BioGRID) [PMID 25609649]; CDCA3 (BIND) [PMID 15084260]; CDK4 (BIND) [PMID 15084260]; CDK6 (IntAct/BioGRID) [PMID 22094256]; CDKN1A (BIND) [PMID 15084259].
FOXO3 interacts with CDKN1B (BIND) [PMID 15084260]; CDT1 (BioGRID) [PMID 22451935]; CEP44 (IntAct/BioGRID) [PMID 26638075]; CHUK (BIND/BioGRID/HPRD) [PMID 15084260]; COX5B (BIND) [PMID 15688014]; CREB1 (BIND) [PMID 15688014]; CREBBP (IntAct/BioGRID) [PMID 15126506, 22474372, 25609649]; CTBP1 (BioGRID) [PMID 36688959]; CTBP2 (BioGRID) [PMID 36688959]; CTNNB1 (BIND/IntAct/BioGRID) [PMID 15735679, 15905404, 29361949]; DCN (BIND) [PMID 15084260]; DDX11 (BIND) [PMID 15084260]; DDX18 (BIND) [PMID 15688014]; DDX5 (BIND) [PMID 15660129]; E2F1 (BIND) [PMID 11799066, 11799067]; E2F4 (BIND) [PMID 11799066, 11799067, 15525513, 15782160]; EGFR (BioGRID) [PMID 28065597]; EGLN3 (BioGRID) [PMID 26972000]; EHD3 (BIND) [PMID 15688014]; ELAVL1 (BioGRID) [PMID 19322201]; ENO2 (BIND) [PMID 15084260]; EP300 (BIND/IntAct/BioGRID/HPRD) [PMID 11314031, 11896584, 19592618, 25609649, 36688959]; ERBIN (BioGRID) [PMID 15123239]; ERC1 (BIND) [PMID 15084260]; ERCC3 (BIND) [PMID 15688014].
FOXO3 interacts with ERN1 (BioGRID) [PMID 10995739]; ESR1 (IntAct/HPRD) [PMID 11435445, 18312651]; ESR2 (IntAct/BioGRID) [PMID 18312651, 29509190]; FANCD2 (BioGRID) [PMID 20040763]; FKBP4 (IntAct/BioGRID) [PMID 20562859]; FOXG1 (BIND/HPRD) [PMID 15084259]; FOXK1 (IntAct/BioGRID) [PMID 25609649]; FOXM1 (IntAct) [PMID 16809346]; FOXO6 (IntAct/BioGRID) [PMID 25609649]; GAPDH (BIND) [PMID 15084260]; GJB1 (BIND) [PMID 15084260]; GMPPA (BIND) [PMID 15688014]; GSG1 (BIND) [PMID 15084260]; GYPC (BIND) [PMID 15688014]; H2AX (BioGRID) [PMID 18344987]; H4C1 (BIND) [PMID 15688035]; H4C11 (BIND) [PMID 15688035]; H4C12 (BIND) [PMID 15688035]; H4C13 (BIND) [PMID 15688035]; H4C14 (BIND) [PMID 15688035]; H4C15 (BIND) [PMID 15688035]; H4C16 (BIND) [PMID 15688035]; H4C2 (BIND) [PMID 15688035]; H4C3 (BIND) [PMID 15688035]; H4C4 (BIND) [PMID 15688035].
FOXO3 interacts with H4C5 (BIND) [PMID 15688035]; H4C6 (BIND) [PMID 15688035]; H4C8 (BIND) [PMID 15688035]; H4C9 (BIND) [PMID 15688035]; HCFC1 (IntAct) [PMID 21909281]; HCFC2 (IntAct) [PMID 21909281]; HDAC1 (BIND) [PMID 15674334]; HDAC7 (BIND) [PMID 15084260]; HIF1A (IntAct/DIP) [PMID 18268343]; HNRNPH1 (BioGRID) [PMID 26760575]; HNRNPL (BioGRID) [PMID 28611215]; HOXC10 (BIND) [PMID 15084260]; HOXC8 (BIND) [PMID 15084260]; IGFBP2 (BIND) [PMID 15688014]; IGFBP6 (BIND) [PMID 15084260]; IKBKB (BIND/IntAct/BioGRID/HPRD) [PMID 15084260, 25241761]; IL1B (BIND) [PMID 15688014]; IPO8 (BIND) [PMID 15084260]; IRS2 (IntAct) [PMID 27451907]; JUN (BIND) [PMID 15546613]; KDM5A (BIND) [PMID 15949438]; KLRC2 (BioGRID) [PMID 25609649]; KPNA2 (IntAct) [PMID 18687691]; KPNB1 (IntAct) [PMID 18687691]; KRT6B (BIND) [PMID 15084260].
FOXO3 interacts with KRT8 (BIND) [PMID 15084260]; LAPTM4A (BIND) [PMID 15688014]; LIMS1 (BIND) [PMID 15688014]; LRP1B (BIND) [PMID 15688014]; MAPK1 (BioGRID) [PMID 18204439]; MAPK6 (IntAct/BioGRID) [PMID 21900206]; MARS1 (BIND) [PMID 15084260]; MDM2 (BIND/BioGRID) [PMID 15084260, 18204439, 19321440, 27886165, 29676828]; MED1 (BIND) [PMID 15989967]; MED21 (BIND) [PMID 15989967]; MEIS1 (BIND) [PMID 15688014]; METAP2 (BIND) [PMID 15084260]; MITF (BIND) [PMID 15716956]; MPV17 (BIND) [PMID 15688014]; MSH2 (BIND) [PMID 15688014]; MSH6 (BIND) [PMID 15688014]; MSTN (IntAct) [PMID 24035192]; MYC (BIND/BioGRID) [PMID 15856024, 18393360]; NAB2 (BIND) [PMID 15084260]; NCOR2 (BIND) [PMID 15084260]; NIPSNAP2 (IntAct/BioGRID) [PMID 20562859]; NLK (BioGRID) [PMID 20874444]; NR1H2 (BIND/BioGRID/HPRD) [PMID 15604093]; NR1H3 (BIND/BioGRID/HPRD) [PMID 15604093]; NTS (BIND) [PMID 15084260].
FOXO3 interacts with OSGEPL1 (BIND) [PMID 15688014]; PAX3 (BIND) [PMID 15688035]; PCBP1 (BIND) [PMID 15688014]; PCNA (BioGRID) [PMID 22451935]; PFDN5 (BIND) [PMID 15084260]; PGK1 (IntAct/BioGRID) [PMID 20562859]; PIM1 (IntAct) [PMID 18593906]; PLK1 (BioGRID) [PMID 25659891, 26280018]; PNKP (IntAct/BioGRID) [PMID 25609649]; POLR2A (BIND) [PMID 15899964]; POLRMT (BIND) [PMID 16079853]; PPM1A (BioGRID) [PMID 35831314]; PPP2CA (IntAct) [PMID 20110348]; PPP2CB (IntAct/BioGRID) [PMID 20110348, 26280018]; PPP2R1A (IntAct/BioGRID) [PMID 20110348, 26280018]; PPP2R1B (BioGRID) [PMID 26280018]; PTPA (BioGRID) [PMID 26280018, 30513302]; PTPN4 (BIND) [PMID 15688014]; RAD17 (BioGRID) [PMID 18344987]; RASAL1 (BIND) [PMID 15084260]; RB1 (BIND/IntAct/BioGRID) [PMID 15716956, 15949438, 25609649]; RBL1 (IntAct/BioGRID) [PMID 25609649]; RBL2 (BIND) [PMID 15525513, 15949438]; RHOBTB1 (BIND) [PMID 15949438]; RPRM (BIND) [PMID 15688014].
FOXO3 interacts with S100B (BioGRID) [PMID 33961781]; SFN (IntAct/BioGRID) [PMID 36931259]; SGK1 (HPRD) [PMID 11154281]; SIRT1 (BIND/IntAct/BioGRID/HPRD) [PMID 14976264, 15126506, 20733005, 21713995]; SIRT3 (IntAct/BioGRID) [PMID 18781224]; SIRT6 (BioGRID) [PMID 30542728]; SKP2 (BioGRID) [PMID 21841822, 22310285, 33837090]; SLC35F6 (BIND) [PMID 15688014]; SMAD1 (BioGRID) [PMID 17289590]; SMAD2 (HPRD) [PMID 15084259]; SMAD3 (BIND/IntAct/BioGRID/HPRD) [PMID 15084259, 21532621, 24920680, 35831314]; SMAD4 (BIND/IntAct/BioGRID/HPRD) [PMID 15084259, 21532621]; SMARCA4 (BIND) [PMID 15780937]; SNRPF (BIND) [PMID 15084260]; SOAT2 (BIND) [PMID 15084260]; SP1 (BIND) [PMID 11314031, 15084260, 15674334]; SP110 (BIND) [PMID 15688014]; SP3 (BIND) [PMID 11314031]; SPEG (BIND) [PMID 15688014]; STK11IP (BIND) [PMID 15688014]; STK4 (BioGRID) [PMID 21715626]; TAF1 (BIND) [PMID 15899964]; TAF4B (BIND) [PMID 15601843]; TAF5L (IntAct/BioGRID) [PMID 25609649]; TBX3 (BIND) [PMID 15084260].
FOXO3 interacts with TERT (BioGRID) [PMID 26370108]; TNFSF10 (IntAct) [PMID 27451907]; TNS1 (BIND) [PMID 15688014]; TOP3B (BioGRID) [PMID 35748872]; TP53 (BIND/IntAct/BioGRID) [PMID 14976264, 15604409, 15660129, 15674334, 15856012, 15989967 and 4 more]; TP53I3 (BIND) [PMID 15688014]; TP63 (BIND) [PMID 15856012]; TP73 (BIND) [PMID 15856012, 15893728]; TRRAP (IntAct/BioGRID) [PMID 25609649]; TSGA10 (BIND) [PMID 15688014]; USP21 (BioGRID) [PMID 35338124]; USP7 (BioGRID) [PMID 16964248, 26280018]; VDR (BioGRID) [PMID 20733005]; VIRMA (BioGRID) [PMID 29507755]; WNK1 (BIND) [PMID 15084260]; XPO1 (BioGRID) [PMID 26673895]; YWHAB (IntAct/BioGRID) [PMID 20562859, 24255178, 28514442, 33961781, 35271311, 36931259]; YWHAE (IntAct/BioGRID) [PMID 17979178, 20562859, 26280018, 35271311, 36931259]; YWHAG (IntAct/BioGRID/HPRD) [PMID 15324660, 28514442, 33961781, 35271311, 36931259]; YWHAH (IntAct/BioGRID) [PMID 17979178, 20562859, 28514442, 33961781, 36931259]; YWHAQ (IntAct/BioGRID) [PMID 11896584, 28514442, 33961781, 36931259]; YWHAZ (IntAct/BioGRID/HPRD) [PMID 10102273, 11864996, 17389761, 25271362, 28514442, 33961781 and 2 more]; ZBTB17 (BIND) [PMID 15856024, 16142238].
FOXO3 is in a complex with APP (CORUM) [PMID 24832605]; CREBBP (CORUM) [PMID 22474372]; FOXG1 (CORUM) [PMID 15084259]; KAT2B (CORUM) [PMID 14976264]; MYC (IntAct) [PMID 14681455, 18393360, 21915097]; SIRT1 (CORUM) [PMID 14976264]; SMAD3 (CORUM) [PMID 15084259]; SMAD4 (CORUM) [PMID 15084259]; TP53 (CORUM) [PMID 14976264]; YWHAZ (IntAct) [PMID 10102273, 11864996, 14681455, 21621563].